# negative regulation of translational initiation

Organism: Xenopus tropicalis
Source: Gene Ontology annotations
Aspect: biological process
Evidence codes: IBA biological aspect of ancestor; IEA electronic annotation; ISS sequence or structural similarity

Any process that stops, prevents, or reduces the frequency, rate or extent of translational initiation.

Genes annotated directly (6):
- gigyf1 (GRB10 interacting GYF protein 1): involved in, IBA
- eif4ebp2 (eukaryotic translation initiation factor 4E binding protein 2): acts upstream of or within, IEA | involved in, IBA
- fmr1 (fragile X messenger ribonucleoprotein 1): acts upstream of or within, ISS
- paip2b (poly(A) binding protein interacting protein 2B): acts upstream of or within, IEA
- gigyf2 (GRB10 interacting GYF protein 2): involved in, IBA
- ago2 (argonaute 2, RISC catalytic component): acts upstream of or within, ISS; IEA

Further genes annotated to more specific terms (2):
eif2ak4 eif2s1

Identifier: GO:0045947
Synonyms: down regulation of translational initiation; down-regulation of translational initiation; downregulation of translational initiation
Parent terms: is a regulation of translational initiation; is a negative regulation of translation
Regulates: negatively regulates translational initiation
Child terms with annotated genes: negative regulation of translational initiation in response to stress (2)
